Relations of Homo sapiens BBS4 in MSigDB transcription factor motif sets, through Pathway Commons

BBS4 has its expression controlled by FOXO4.